# slc19a1

Organism: Homo sapiens
Source: Harmonizome dataset GeneRIF Biological Term Annotations
Set type: biological term
Association: gene-biological term associations from literature-supported statements describing functions of genes
Measurement: association by literature curation

solute carrier family 19 (folate transporter), member 1. The membrane protein encoded by this gene is a transporter of folate and is involved in the regulation of intracellular concentrations of folate. Three transcript variants encoding different isoforms have been found for this gene.[provided by RefSeq, Mar 2011] (NCBI Entrez Gene Database, 6573)

Genes (7):
- CBS (cystathionine beta-synthase)
- DHFR (dihydrofolate reductase)
- MTHFR (methylenetetrahydrofolate reductase)
- SLC19A1 (solute carrier family 19 member 1)
- SLC19A3 (solute carrier family 19 member 3)
- SLC46A1 (solute carrier family 46 member 1)
- TYMS (thymidylate synthetase)
